Organism: Caenorhabditis elegans
Source: WormEnrichr library GO Biological Process GeneRIF Predicted zscore
Set type: genes predicted for the term from their co-expression with genes already linked to it

Genes (200):
par-1, tbc-14, sma-9, trp-2, egl-4, lev-10, nep-2, K05F1.6, mgl-2, zoo-1, cpx-2, npr-7, kcc-2, dop-5, lgc-39, pitp-1, cha-1, F21D12.3, dkf-2, unc-13, cest-26, sipa-1, ptl-1, jac-1, gap-1,
pkc-1, mca-3, R10F2.5, cfi-1, unc-2, klp-4, unc-80, spc-1, aex-3, max-1, T22E5.6, unc-103, C03H5.6, ida-1, tax-6, dop-2, camt-1, plc-1, unc-33, tyra-3, nrsn-1, daf-8, K11H12.9, zfh-2, sul-2,
unc-73, ace-2, seb-3, lgc-56, unc-53, wdfy-3, amt-3, glc-3, nkb-1, VM106R.1, tub-2, lfi-1, gbb-1, gbb-2, apa-2, vps-50, hif-1, F28E10.1, cest-19, dnbp-1, lin-59, tpa-1, egl-8, jip-1, dgk-1,
egl-10, ilcr-1, plx-1, rbc-2, egl-2, F32B5.7, gpa-7, dgk-3, egl-21, zfp-1, ubc-21, unc-7, H11E01.3, tbc-8, glt-4, F19C6.3, dmsr-8, pde-1, twk-2, unc-10, marc-5, kvs-3, Y43F8C.3, glb-25, rimb-1,
rbc-1, rgs-6, ckr-2, daf-4, mig-39, dop-1, npr-10, slo-1, ceh-14, rhgf-1, eat-4, nep-21, Y71G10AR.4, rpy-1, rpm-1, syg-1, unc-44, nep-11, jnk-1, pde-4, twk-39, pde-3, ubc-17, rbf-1, C35E7.6,
F54C9.7, unc-18, C34F6.10, klc-2, cpna-5, unc-79, lst-6, mgl-3, unc-32, tba-5, unc-26, unc-104, syd-1, nhr-157, gpcp-1, K09E9.4, T28D6.5, qui-1, clh-2, hpo-11, ncx-4, lgc-50, gar-2, frm-8, hda-4,
pll-1, ncs-2, abts-3, cab-1, nrx-1, clp-4, F54G2.1, trk-1, dop-6, olrn-1, unc-16, dyn-1, eat-6, lin-14, rab-3, bug-1, B0546.3, DH11.5, mpz-1, unc-9, nca-2, grk-2, unc-41, nsf-1, F28C1.3,
unc-70, Y64G10A.7, mfsd-6, frpr-19, tom-1, akap-1, B0198.3, H10E21.5, daf-5, dgk-5, F10E7.9, xbx-5, fmil-1, prhg-1, Y54G2A.26, ptp-3, unc-11, unc-64, esyt-2, nhr-6, T04C9.1, cdh-1, cdka-1, pdfr-1, daf-37

Gene set: organelle membrane fusion (GO:0090174)
